Organism: Arabidopsis thaliana
Source: Gene Ontology annotations
Aspect: cellular component
Evidence codes: IEA electronic annotation; IPI physical interaction

Genes annotated directly (4):
- PYL1 (PYR1-like 1): part of, IPI PMID:19898420; IEA
- PYL2 (PYR1-like 2): part of, IPI PMID:22579247; IEA
- PYL3 (PYR1-like 3): part of, IPI PMID:22579247
- PYR1 (Polyketide cyclase/dehydrase and lipid transport superfamily protein): part of, IPI PMID:21847091; IEA

GO term: protein phosphatase inhibitor complex
A protein-containing complex that inhibits protein phosphatase activity by directly binding to a protein phosphatase.
Identifier: GO:0062049
Parent terms: is a protein-containing complex
